Organism: Homo sapiens
Source: Harmonizome
Sets of proteins targeted by drugs by data aggregation

COMPOUND 2 [PMID: 22560567]: CLK1, CDC7, PIM1, GSK3B
PHENMETRAZINE HYDROCHLORIDE: SLC6A3, SLC6A2
BENZIMIDAZOLE 991: KCNK9
GLASDEGIB: SMO, FLT3, MTOR
IBRITUMOMAB TIUXETAN: MS4A1
[125I][TYR3,THR8]OCTREOTIDE: SSTR2
MM-111: ERBB3, ERBB2
COMPOUND 1 [PMID: 22465637]: GRM4
[125I][TYR5,DALA6,NMELEU7,PRO9-NET]GNRH: GNRHR
S36540: MCHR1
EMD-1204831: MET
ACETAMINOPHEN SULFATE: CYP2E1
BARBITAL: GABRA1
KCL-286: RARB
CIMETROPIUM BROMIDE: CHRM5
OLEOYL-THIOPHOSPHATE: LPAR1
DAPOXETINE: SLC6A4
[125I]CXCL12Β (HUMAN): CXCR4
BMS-986339: NR1H4
GLUCAGON-LIKE PEPTIDE 2-(3-33): GLP2R
DOTA-JR11: SSTR2
INSULIN ZINC, PROMPT: INSR
COMPOUND 9 [PMID: 15615544]: SLC19A1, DHFR
SAPPANONE A TRIMETHYL ETHER: MAPK1, MAPT, VDR, CYP3A4
FOSTAMATINIB DISODIUM: SYK
OXYBUTYNIN CHLORIDE: CHRM2, CHRM3, KCNH2
WNT-5A: FZD6
CDX-1135: CR1
MRL24: PPARG
AESCULIOSIDE IIIA: TOP1

Collection: DGIdb Drug Targets 2026
